# VEZF1 (vascular endothelial zinc finger 1)

Organism: Homo sapiens
Source: ChEA3 tissue library, hematopoietic
Content: genes co-expressed with the factor in samples of this tissue

Co-expressed genes (300):
MORF4L1P5, RP11-1148O4.1, IKZF5, XKRYP3, AC011816.1, MEI4, RP11-216P16.6, OR52X1P, LL0XNC01-73E8.1, RP1-300I2.2, TRAPPC11, PLXNB3, PUDPP2, PIP4P1, RP11-203I16.7, RP11-64C12.9, OR9H1, RPL39P18, ZNF408, SH3RF3, CTD-2085J24.5, ABITRAM, RP11-534P19.1, MAST4, MTND2P30,
TYRL, RP11-185J20.2, RP11-432M8.21, OR5D13, SPAG1, TXNP2, FAM8A3P, EZH1, WDR36, CRHBP, RPL26P9, MARF1, RPL35P9, SIGLEC16, LRRC8C, RP11-989E6.11, TMEM114, RASA1, STYXL1, RP11-175E9.2, RP5-874C20.7, GPR32P1, BDP1P, RP3-366N23.4, YIPF1,
AC092835.2, TNFSF12-TNFSF13, ARMH3, CUL5, FKTN, UBE2V1P2, TPT1P1, PTTG2, CYB5D1, TPT1P8, OR8B7P, EGR4, CH507-396I9.7, RP11-252P18.1, OTC, SETBP1, RP11-973N13.5, PIGO, SDR42E1P3, RP11-449D8.3, RELB, FTH1P16, MTND6P19, WFDC10B, ZBTB2,
RPL17P2, MTND2P4, WFDC10A, PUDPP1, ARL2BPP3, DUSP6, NUDT19P4, RP11-528A10.1, AC090804.1, ZKSCAN8, TET2, PMFBP1, B3GALT4, RAB24, RP11-757O6.7, RNF169, DUSP10, LILRB3, MRPS18AP1, CRTC1, OR6X1, AC114755.3, RP11-79C6.1, YRDCP3, SLC25A40,
ANKFY1, KLKP1, OSTCP1, RP11-362B23.1, RP11-745H7.1, PRAMEF2, IGHVIV-44-1, PLEKHM3, FAR1P1, RP11-219H23.2, CTD-2200P10.3, ACCSL, IRF5P1, TUBBP11, MEAF6P1, RP11-125A15.3, CTB-161M19.1, C1QTNF5, SUZ12, FKBP1AP3, RPL7AP25, CH17-248H7.3, DIXDC1, PRB1, ATP5MGP5,
RPS15AP40, SPATA31F1, TCHH, OR52B5P, RP11-69L16.6, VIPR1, CTC-260E6.9, CTB-47B8.4, PROM1, SNN, RINL, CBX3P8, FTHL17, IFT20, ZSCAN32, AC009963.6, LARS2, RP11-609L3.2, IDS, CTD-2195M15.1, DHDDS, RP11-113D6.3, ZNF217, IGLVI-68, HDAC3,
SCML1, TSPYL6, RP11-111F16.2, ACOT6, RP11-321E2.13, CFAP45, RPL36P20, SPZ1, FRMD4A, RP11-452K12.6, FAM236A, SUPT6H, AC092646.1, NOXRED1, RP11-811I15.1, HOMER1, KIAA0319, AL138479.3, RP13-279N23.2, ZNF605, RP11-113C12.4, HMGB1P7, PNPT1, ZDHHC14, MCIDAS,
RPS3AP53, POLR3H, SEC63P1, COX6A1P3, RP11-489M13.3, SLC35A5, KIAA0586, PYY2, PCDH11Y, NOCT, GJA9, SYT9, CNBD1, CEP68, ZDHHC7, SBDSP1, RFESDP1, AC098614.1, FABP9, AMER1, AC005822.1, PATL1, TBC1D3P2, TPT1P14, ALX4,
AC073621.2, AC104451.2, ABRA, AC079781.7, SIK3, WDR62, LMO7, TERF1P1, PLGLB1, CTC-412M14.6, ASNSP3, RASGEF1C, CYCSP1, FSBP, SULT1C3, STARD5, UBE2L4, TCTA, P2RX7, RP11-106J23.1, CCNI, PIK3CG, TRNAU1AP, RP11-303G3.9, RP11-790I12.6,
MS4A13, WDR41, ZNF415, HAVCR1, RP11-536C10.14, STX7, ZNF322P1, PRR34, MTCO2P27, TRPC5, RPS10P27, FAM90A12, BEND3P3, SLTM, GRB14, PDZD7, RP11-572F4.1, MYO18A, AC068491.3, SNRNP48, RP11-667M19.4, CCNYL3, RP3-509L4.3, CCDC102A, BCL2L13,
FAM151B, LRRC37A2, RP11-360O19.5, FMO4, RAB8B, LOC102723475, MSI2, BBIP1, RP2, QRSL1P2, RP5-1132H15.3, LINC00680, KRT8P4, RP11-77K12.1, TRIM59, OR10V3P, ACTG1P15, RP11-1396O13.2, CD44, CDKL2, NFAT5, TLE4, CDK12, FAM25G, KIF23,
RP11-395C3.1, ERCC5, RP11-459A10.1, RPL23P11, ZC2HC1B, SGTB, MTND2P15, LMBR1L, RP11-669B18.1, RP11-10L12.2, PPP3CB, RP13-210D15.8, SH3PXD2A, DNPEP, RP11-790J24.2, LRRFIP1, ABRAXAS1, PPIL3, PIP5K1C, POU2F1, PAIP1P1, ZMYM1, FDX1P1, HHIPL1, CFAP53P1
